cardioblast differentiation
Homo sapiens, Harmonizome dataset GO Biological Process Annotations 2025

The process in which a relatively unspecialized mesodermal cell acquires the specialized structural and/or functional features of a cardioblast. A cardioblast is a cardiac precursor cell. It is a cell that has been committed to a cardiac fate, but will undergo more cell division rather than terminally differentiating. (Gene Ontology, GO_0010002)

Link: http://amigo.geneontology.org/amigo/term/GO:0010002
Set type: biological process
Association: gene-biological process associations from curated gene annotations
Measurement: association by literature curation

Genes (9):
- RBPJ (recombination signal binding protein for immunoglobulin kappa J region)
- NOTCH1 (notch receptor 1)
- SRF (serum response factor)
- MYOCD (myocardin)
- EEF1AKMT4-ECE2 (EEF1AKMT4-ECE2 readthrough)
- TBXT (T-box transcription factor T)
- REST (RE1 silencing transcription factor)
- NRG1 (neuregulin 1)
- TGFB2 (transforming growth factor beta 2)
